# ABCF2

Organism: Homo sapiens
Source: miEAA, NPInter mature

microRNAs (27):
hsa-miR-122-3p, hsa-miR-1228-3p, hsa-miR-1253, hsa-miR-1265, hsa-miR-130b-3p, hsa-miR-132-3p, hsa-miR-141-3p, hsa-miR-185-3p, hsa-miR-186-3p, hsa-miR-193b-3p, hsa-miR-1972, hsa-miR-200a-3p, hsa-miR-296-3p, hsa-miR-3154, hsa-miR-3175, hsa-miR-3178, hsa-miR-326, hsa-miR-4323, hsa-miR-516a-3p, hsa-miR-516b-3p, hsa-miR-532-3p, hsa-miR-634, hsa-miR-637, hsa-miR-646, hsa-miR-761,
hsa-miR-762, hsa-miR-939-5p
